Cell body
Rattus norvegicus, miEAA, RNALocate precursor

microRNAs (9):
rno-mir-138-1, rno-mir-320, rno-mir-124-1, rno-mir-25, rno-mir-134, rno-mir-338, rno-mir-124-3, rno-mir-150, rno-mir-124-2
